GO term: glycolipid transport
Species: Candidozyma auris
Database: Gene Ontology annotations
Description: The directed movement of glycolipids, compounds containing (usually) 1-4 linked monosaccharide residues joined by a glycosyl linkage to a lipid, into, out of or within a cell, or between cells, by means of some agent such as a transporter or pore.
Identifier: GO:0046836
Parent terms: is a lipid transport; is a carbohydrate derivative transport
Child terms with annotated genes: glycolipid translocation (1)
Aspect: biological process
Evidence codes: IEA electronic annotation

Genes annotated directly (1):
- CJI97_002785: acts upstream of or within, IEA

Further genes annotated to more specific terms (1):
B9J08_000435
